MEF2C (myocyte enhancer factor 2C)
Homo sapiens, ChEA3 tissue library, upper GI

Content: genes co-expressed with the factor in samples of this tissue

Co-expressed genes (300):
TYROBP, ADAP2, GMFG, AIF1, NBPF2P, FCER1G, MS4A7, GPR183, ARL14EP, RP1-303A1.1, CXCR4, RNASE6, SIGLEC7, RP1-101G11.2, DAB2, AC130464.1, RP4-764D2.1, RPL17P44, AC108059.2, LAIR1, PLD4, CMYA5, SRGN, CALHM6, HCST,
C1QA, FOLR2, HPGDS, CSF1R, CD33, FMNL1, CLEC3A, MAF, MS4A4A, TFEC, RP11-506B6.7, CCR1, RGS1, ZG16B, MYADML, CST3, ARGFXP1, ESAM, C1QC, NEFH, DOK2, CD36, CD34, WAS, RNASE1,
HLA-DPB2, SPNS3, HLA-DMA, DISC1, RPL31P35, RAMP2, MNDA, CLVS1, CD300LB, TNFRSF4, POU2F2, C1QB, CTD-2021K4.1, LYVE1, MRPL44, TNF, TNFRSF1B, HLA-DRB1, ARHGDIB, WDFY4, CCL14, RP11-1223D19.1, MT1L, HSPA8P14, VSIG4,
CD74, NAV3, CD86, HLX, FPR1, HHEX, C3AR1, RBM17P3, DPEP2, HAUS5, LTC4S, WIPI2, FBLN1, TRAV39, FYB1, ADAT3, RP11-101O6.2, NRBF2P4, RP11-463H24.1, PPM1M, ZNF566, CYP51A1P3, GPR34, ECSCR, COX7B2,
FCGR1A, RP11-548K12.2, LRGUK, TIMP1, CCDC152, HLA-DPA1, FOXD1, ELMO1, DHX36, PLEK, HLA-DRA, HLA-DMB, IL4I1, CSF2RA, PABIR1, NPIPA1, TNFSF14, LST1, ERGIC2, PEX10, ZKSCAN7, TCL1A, SCB-64M4.1, AOAH, REM1,
TIMM8B, SLC6A2, GNG11, COX7A1, ERO1B, TEN1-CDK3, BEST2, ROBO4, EMCN, C1orf54, RP11-157G21.2, BAG3, CTC-563A5.4, MTND6P18, ADGRF5, TADA2B, RP11-632K20.2, CREM, ADGRG5, PALMD, VKORC1, ANXA2R, PRSS36, TMEM88, GLIPR1,
IL10RA, TM2D3, TMSB4X, PTPRC, KIF17, UGT2B4, RPL13AP23, LILRB2, RCSD1, ZNF578, MEOX2, ENG, RPL6P7, MS4A6A, SULT2A1, AGAP10P, ITPRIPL2, FRG1GP, OIT3, STARD13, CD93, ABCB4, AFF3, RP11-15J10.8, IGFBP7,
PSMB9, ZBTB46, SMIM26, RP13-228J13.5, FABP4, FTL, ANKRD50, GSKIP, MRPS36P1, CD300A, WIPF1, THBS4, OLFML2B, RNF32, DNAJB14, RPL12P23, RNF144B, RP11-368M16.6, RAB11FIP2, RPS20P22, CCR5, DIPK2B, RP11-43D4.2, RPL23AP61, ATPAF1,
ZNF644, NINJ2, NOTCH4, LY96, ZNF385C, OR51E1, CASP1, CLDN5, HEXA, WSCD1, LMO2, DPH6, CETP, ZBTB40, DPH3, KLF2, PRDM9, SPAAR, CDH5, VMO1, ZMYM6, OTUD5, SCN7A, MPEG1, SIGLEC9,
PPIE, ZNF462, TIPE2, GNPTG, ADCY4, MAFB, GALNT16, RP11-452G18.2, SLC26A7, FCGRT, RP11-147K6.1, LUZP1, MYL6P1, GIMAP4, RP11-112J1.1, RP3-375P9.2, TTYH2, RPL12P16, GIMAP7, RPL21P67, PARVG, MTND2P5, HLA-DRB3, ZNF175, VSIR,
HIGD1B, F13A1, RP11-163G10.2, ABI3, RP11-51F16.8, P2RY14, SEMA3A, GPAA1P1, RPL18AP7, RPS2P52, KRT17P4, EMILIN2, CTC-484M2.1, CDC42SE2, TPTEP1, ACAN, RPS6KA5, HLA-DPB1, NCKAP1L, HEATR6, ITM2B, GYG2P1, FERMT2, CEBPZ, CYRIA,
RPL38P4, MAP2K4P1, TIE1, ACVRL1, RUBCNL, LPAR6, PKD1L2, HLA-DRB4, RP3-522P13.1, PREX1, CCR4, P4HA1, RABGGTA, FAM25EP, CD14, CORO1A, NCALD, PCDH12, EVI2B, CARD16, ITGB2, RP11-382A20.1, SLC25A29, LRAT, ICAM2
